microRNA set: CGREF1
Species: Homo sapiens
Database: miEAA, NPInter mature

microRNAs (8):
- hsa-miR-2114-3p
- hsa-miR-218-1-3p
- hsa-miR-296-3p
- hsa-miR-3176
- hsa-miR-431-3p
- hsa-miR-550a-5p
- hsa-miR-636
- hsa-miR-661
